Relations of Homo sapiens PRKAB1 in curated interaction databases, through Pathway Commons

PRKAB1 interacts with ABCF1 (IntAct) [PMID 17353931]; ACACA (BioGRID) [PMID 18480843]; ACAT2 (IntAct) [PMID 17353931]; ACLY (IntAct/BioGRID) [PMID 17353931]; ACR (BioGRID) [PMID 31900314]; AGL (HPRD) [PMID 15886229]; ALX4 (BioGRID) [PMID 31900314]; AP1B1 (BioGRID) [PMID 26344197]; AP1G1 (BioGRID) [PMID 26344197]; AP1M1 (BioGRID) [PMID 26344197]; AP5Z1 (BioGRID) [PMID 33961781]; API5 (IntAct) [PMID 17353931]; APP (BioGRID) [PMID 21832049]; ATP5MF (IntAct) [PMID 17353931]; ATP5PO (IntAct) [PMID 17353931]; ATP6V0D1 (BioGRID) [PMID 35831314]; ATP6V1A (BioGRID) [PMID 35831314]; ATP6V1B2 (BioGRID) [PMID 35831314]; ATXN7L1 (BioGRID) [PMID 33961781]; BCCIP (IntAct) [PMID 17353931]; BUD23 (IntAct) [PMID 17353931]; CACYBP (IntAct) [PMID 17353931]; CAMKK2 (BioGRID) [PMID 33961781]; CAPZA1 (IntAct) [PMID 17353931]; CASP14 (IntAct/BioGRID) [PMID 20562859].
PRKAB1 interacts with CBR1 (IntAct/BioGRID) [PMID 17353931, 20562859]; CCDC88A (IntAct) [PMID 17353931]; CCKBR (IntAct/BioGRID) [PMID 28514442, 33961781]; CDC37 (IntAct/HPRD) [PMID 16306228, 17353931]; CDK5RAP3 (IntAct) [PMID 17353931]; CEP68 (BioGRID) [PMID 31900314]; CFAP91 (BioGRID) [PMID 31900314]; CFTR (IntAct) [PMID 36012204]; CIDEA (BioGRID) [PMID 18480843]; CISD1 (IntAct) [PMID 17353931]; CLTC (IntAct) [PMID 17353931]; CMPK1 (IntAct) [PMID 17353931]; CNIH4 (IntAct) [PMID 17353931]; COPB2 (IntAct) [PMID 17353931]; COTL1 (IntAct) [PMID 17353931]; CSDE1 (IntAct) [PMID 17353931]; CTPS1 (IntAct) [PMID 17353931]; CUTA (IntAct/BioGRID) [PMID 28514442, 33961781]; CYB5R3 (IntAct) [PMID 17353931]; CYCS (IntAct) [PMID 17353931]; DCLRE1C (IntAct/BioGRID) [PMID 26186194, 28514442, 31900314, 33961781]; DCT (BioGRID) [PMID 31900314]; DDB1 (IntAct) [PMID 17353931]; DDX20 (IntAct) [PMID 17353931]; DDX21 (IntAct) [PMID 17353931].
PRKAB1 interacts with DDX39A (BioGRID) [PMID 32393512]; DHX36 (IntAct/BioGRID) [PMID 17353931]; DNM2 (IntAct) [PMID 17353931]; DSC1 (BioGRID) [PMID 20562859]; EBLN2 (IntAct) [PMID 17353931]; ECHS1 (IntAct) [PMID 17353931]; EEF1D (IntAct) [PMID 17353931]; EFTUD2 (IntAct) [PMID 17353931]; EIF2S3 (IntAct) [PMID 17353931]; EIF3E (IntAct) [PMID 17353931]; EIF3H (IntAct) [PMID 17353931]; EIF3K (IntAct) [PMID 17353931]; EIF3M (IntAct) [PMID 17353931]; EIF4G1 (IntAct) [PMID 17353931]; EIF6 (IntAct) [PMID 17353931]; ENTR1 (BioGRID) [PMID 31900314]; EPB41L5 (IntAct) [PMID 17353931]; ERH (IntAct) [PMID 17353931]; ETFA (IntAct) [PMID 17353931]; EWSR1 (IntAct) [PMID 17353931]; EZR (IntAct/BioGRID) [PMID 17353931]; F10 (IntAct/BioGRID/HPRD) [PMID 16169070]; FABP5 (IntAct) [PMID 17353931]; FAM98B (IntAct) [PMID 17353931]; FH (IntAct) [PMID 17353931].
PRKAB1 interacts with FHL1 (IntAct) [PMID 17353931]; FKBP4 (BioGRID) [PMID 26344197]; FNIP1 (BioGRID) [PMID 17028174]; FNIP2 (IntAct) [PMID 18403135]; FSCN1 (IntAct) [PMID 17353931]; GAL3ST2 (BioGRID) [PMID 31900314]; GDI2 (IntAct) [PMID 17353931]; GMPS (IntAct) [PMID 17353931]; GOT2 (IntAct) [PMID 17353931]; GRB2 (IntAct/BioGRID) [PMID 18230642, 18624398]; GRPEL1 (IntAct) [PMID 17353931]; GSPT1 (IntAct) [PMID 17353931]; GYS1 (IntAct/BioGRID) [PMID 17353931]; HADHA (IntAct) [PMID 17353931]; HARS2 (IntAct/BioGRID) [PMID 28514442, 33961781]; HDAC5 (BioGRID) [PMID 18184930]; HEATR6 (IntAct/BioGRID) [PMID 28514442, 33961781]; HNF4A (BIND) [PMID 14988562]; HNRNPUL1 (IntAct) [PMID 17353931]; HPRT1 (IntAct) [PMID 17353931]; HSP90AA1 (HPRD) [PMID 16306228]; HSPA1A (HPRD) [PMID 16306228]; HSPA1B (HPRD) [PMID 16306228]; HSPA4L (IntAct) [PMID 17353931]; IPO9 (IntAct) [PMID 17353931].
PRKAB1 interacts with KIF5B (IntAct) [PMID 17353931]; LAMTOR1 (BioGRID) [PMID 33961781, 34079125]; LAMTOR2 (BioGRID) [PMID 35831314]; LRRC59 (IntAct) [PMID 17353931]; MAP3K7 (BioGRID) [PMID 20538596]; MAPK6 (IntAct/BioGRID) [PMID 21900206]; MARS1 (IntAct/BioGRID) [PMID 17353931]; MAST3 (IntAct/BioGRID) [PMID 25852190]; MAT2A (IntAct) [PMID 17353931]; MAX (BIND) [PMID 12808131]; MCL1 (IntAct/BioGRID) [PMID 26186194, 28514442, 33961781]; MCM5 (IntAct) [PMID 17353931]; MCM7 (IntAct) [PMID 17353931]; MDP1 (BioGRID) [PMID 28675297]; MFAP3 (BioGRID) [PMID 31900314]; MID1IP1 (BioGRID) [PMID 33961781]; MIF (IntAct) [PMID 17353931]; MINK1 (BioGRID) [PMID 35271311]; MRM3 (IntAct) [PMID 17353931]; MRPS16 (IntAct) [PMID 17353931]; MSN (IntAct) [PMID 17353931]; MTCL2 (IntAct) [PMID 37340443]; MTPN (IntAct) [PMID 17353931]; MYC (BIND) [PMID 12808131]; MYH10 (IntAct/BioGRID) [PMID 17353931].
PRKAB1 interacts with MYL12A (IntAct) [PMID 17353931]; NDUFA7 (IntAct/BioGRID/HPRD) [PMID 16169070]; NEK4 (IntAct/BioGRID) [PMID 28514442, 33961781]; NPEPPS (IntAct) [PMID 17353931]; NSF (IntAct/BioGRID) [PMID 20562859]; NUDC (IntAct) [PMID 17353931]; NUDT5 (IntAct) [PMID 17353931]; NUP93 (IntAct) [PMID 17353931]; NXT1 (IntAct) [PMID 17353931]; OAT (IntAct) [PMID 17353931]; OTUB1 (IntAct) [PMID 17353931]; PA2G4 (IntAct) [PMID 17353931]; PABPC1 (IntAct) [PMID 17353931]; PAFAH1B2 (IntAct) [PMID 17353931]; PARP1 (IntAct) [PMID 17353931]; PARS2 (BioGRID) [PMID 31900314]; PCGF6 (IntAct) [PMID 17353931]; PDHA1 (IntAct) [PMID 17353931]; PDIA4 (IntAct) [PMID 17353931]; PDIA6 (IntAct) [PMID 17353931]; PDXK (IntAct) [PMID 17353931]; PEMT (BioGRID) [PMID 31900314]; PEX1 (BioGRID) [PMID 33961781]; PFDN2 (IntAct/BioGRID) [PMID 17353931, 26344197]; PFKP (IntAct) [PMID 17353931].
PRKAB1 interacts with PFN2 (IntAct) [PMID 17353931]; PGD (IntAct) [PMID 17353931]; PHKG2 (IntAct/BioGRID) [PMID 28514442, 33961781]; PHOX2B (BioGRID) [PMID 31900314]; PIN1 (IntAct) [PMID 17353931]; PLA2G2D (BioGRID) [PMID 33961781]; PLAAT4 (BioGRID) [PMID 33961781]; PLEKHA4 (BioGRID) [PMID 31091453]; PLP2 (IntAct) [PMID 17353931]; POLR3K (BioGRID) [PMID 33961781]; PREP (IntAct) [PMID 17353931]; PRKAA1 (IntAct/DIP/BioGRID/HPRD) [PMID 8621713, 8626596, 8663446, 16306228, 18480843, 20562859 and 15 more]; PRKAA2 (IntAct/BioGRID/HPRD) [PMID 9224708, 20562859, 26344197, 28514442, 31900314, 32296183 and 3 more]; PRKAB2 (IntAct/BioGRID/HPRD) [PMID 16306228, 17353931, 20562859, 28514442, 31900314, 33961781]; PRKAG1 (IntAct/DIP/BioGRID/HPRD) [PMID 8621713, 8663446, 10698692, 16306228, 18480843, 20562859 and 8 more]; PRKAG2 (IntAct/BioGRID/HPRD) [PMID 10698692, 20562859, 26186194, 28514442, 31900314, 32707033 and 1 more]; PRKAG3 (IntAct/BioGRID) [PMID 10698692, 28514442, 31900314, 32707033, 33961781]; PRKN (BioGRID) [PMID 35256949]; PSMA6 (IntAct) [PMID 17353931]; PSMA7 (IntAct) [PMID 17353931]; PSMB3 (IntAct) [PMID 17353931]; PSMC3 (IntAct) [PMID 17353931]; PSMC4 (IntAct) [PMID 17353931]; PSMD1 (IntAct) [PMID 17353931]; PSMD14 (IntAct) [PMID 17353931].
PRKAB1 interacts with PSMD6 (IntAct) [PMID 17353931]; PTP4A1 (BioGRID) [PMID 28675297]; QPCTL (IntAct) [PMID 17353931]; RAB7A (IntAct) [PMID 17353931]; RANGAP1 (IntAct) [PMID 17353931]; RCC1 (IntAct) [PMID 17353931]; RCC2 (IntAct) [PMID 17353931]; RFESD (BioGRID) [PMID 33961781]; RHOA (BioGRID) [PMID 31871319]; RIGI (BioGRID) [PMID 32513696]; RPL3 (IntAct) [PMID 17353931]; RPL31 (IntAct) [PMID 17353931]; RPL35A (IntAct) [PMID 17353931]; RPL36 (IntAct) [PMID 17353931]; RPS27A (IntAct) [PMID 18480843]; RPS9 (IntAct) [PMID 17353931]; RRM1 (IntAct) [PMID 17353931]; RTN4 (IntAct) [PMID 17353931]; RUVBL2 (IntAct) [PMID 17353931]; SCRIB (BioGRID) [PMID 33961781]; SEC61A1 (IntAct) [PMID 17353931]; SET (IntAct) [PMID 17353931]; SF3A1 (IntAct) [PMID 17353931]; SF3B6 (IntAct) [PMID 17353931]; SHMT2 (IntAct) [PMID 17353931].
PRKAB1 interacts with SLC25A10 (IntAct) [PMID 17353931]; SLC25A5 (HPRD) [PMID 16306228]; SLC9A5 (BioGRID) [PMID 33961781]; SNRNP200 (IntAct/BioGRID) [PMID 17353931]; SOCS5 (BioGRID) [PMID 31900314]; SRP14 (IntAct) [PMID 17353931]; SSB (IntAct) [PMID 17353931]; SSR4 (IntAct) [PMID 17353931]; ST13 (IntAct) [PMID 17353931]; STIM2 (IntAct/BioGRID) [PMID 28514442, 33961781]; STRAP (IntAct) [PMID 17353931]; SYNCRIP (IntAct) [PMID 17353931]; TAF1 (BIND) [PMID 12808131]; TARS1 (IntAct) [PMID 17353931]; TARS3 (IntAct) [PMID 17353931]; TGM3 (IntAct/BioGRID) [PMID 20562859]; TRIM11 (IntAct/BioGRID) [PMID 28514442, 33961781]; TRIM28 (IntAct) [PMID 17353931]; TRIM67 (BioGRID) [PMID 36215168]; TRMT112 (IntAct) [PMID 17353931]; TRMT44 (IntAct/BioGRID) [PMID 28514442, 33961781]; TSN (IntAct) [PMID 17353931]; TSR1 (IntAct) [PMID 17353931]; TUBA4A (IntAct/BioGRID) [PMID 28514442]; TUBB1 (IntAct/BioGRID) [PMID 28514442, 33961781].
PRKAB1 interacts with UBA52 (IntAct) [PMID 18480843]; UBB (IntAct) [PMID 18480843]; UBC (IntAct) [PMID 18480843]; UBE2D3 (IntAct) [PMID 17353931]; UBE2L3 (IntAct) [PMID 17353931]; UBE2N (IntAct) [PMID 17353931]; UBE2O (BioGRID) [PMID 31900314]; UFM1 (IntAct) [PMID 17353931]; ULK1 (IntAct/DIP/BioGRID) [PMID 21072212, 25686248]; ULK2 (IntAct) [PMID 20562859]; USP5 (IntAct) [PMID 17353931]; VAMP3 (IntAct) [PMID 17353931]; VMA21 (IntAct) [PMID 17353931]; VPS35 (IntAct) [PMID 17353931]; VWA5A (BioGRID) [PMID 31900314]; ZFHX3 (BioGRID) [PMID 31900314].
PRKAB1 is in a complex with ATP6V0C (CORUM) [PMID 25002183]; ATP6V0D1 (CORUM) [PMID 25002183]; ATP6V1A (CORUM) [PMID 25002183]; ATP6V1B2 (CORUM) [PMID 25002183]; AXIN1 (CORUM) [PMID 25002183]; LAMTOR1 (CORUM) [PMID 25002183]; LAMTOR2 (CORUM) [PMID 25002183]; LAMTOR3 (CORUM) [PMID 25002183]; LAMTOR4 (CORUM) [PMID 25002183]; LAMTOR5 (CORUM) [PMID 25002183]; PRKAA1 (IntAct/CORUM) [PMID 14681455, 25002183, 25412657, 30423971]; PRKAA2 (IntAct) [PMID 14681455, 25412657, 30423971]; PRKAG1 (IntAct/CORUM) [PMID 14681455, 25002183, 30423971]; PRKAG2 (IntAct) [PMID 14681455, 25412657, 30423971]; PRKAG3 (IntAct) [PMID 14681455, 25412657, 30423971]; STK11 (CORUM) [PMID 25002183].